Organism: Homo sapiens
Source: Alliance of Genome Resources disease annotations
Evidence codes: IAGP association of genotype and phenotype; IEA electronic annotation

Associated genes (1):
- SHH (sonic hedgehog signaling molecule): implicated, IAGP | implicated via orthology, IEA based on Shh (Mmu)

Disease: holoprosencephaly 3
A holoprosencephaly that has material basis in heterozygous mutation in the SHH gene on chromosome 7q36.
Identifier: DOID:0110875
Synonyms: HLP3; HPE3
Parent terms: is a autosomal dominant disease; is a holoprosencephaly
